Organism: Mus musculus
Source: Gene Ontology annotations
Aspect: molecular function
Evidence codes: IBA biological aspect of ancestor; IDA direct assay; IEA electronic annotation; IMP mutant phenotype; ISO sequence orthology; ISS sequence or structural similarity

Genes annotated directly (64):
- Ptn (pleiotrophin): enables, ISS; ISO; IEA
- Rspo1 (R-spondin 1): enables, IDA PMID:16543246; IEA
- Prss34 (serine protease 34): enables, IDA PMID:18757743
- Rtn4rl1 (reticulon 4 receptor-like 1): enables, IMP PMID:22406547; IBA
- Hrg (histidine-rich glycoprotein): enables, ISS; IBA; ISO
- Bsph2 (binder of sperm protein homolog 2): enables, IDA PMID:24307707; IBA; IEA
- Hsd17b12 (hydroxysteroid (17-beta) dehydrogenase 12): enables, IDA PMID:18757743
- Cfhr2 (complement factor H-related 2): enables, IDA PMID:17028856
- Abi3bp (ABI family member 3 binding protein): enables, IDA PMID:18757743
- Tpsb2 (tryptase beta 2): enables, IDA PMID:11533057
- Prelp (proline arginine-rich end leucine-rich repeat): enables, IBA; ISO; IEA
- Rpl29 (ribosomal protein L29): enables, IDA PMID:9737974
- Slit2 (slit guidance ligand 2): enables, IBA; IEA; ISO
- Twsg1 (twisted gastrulation BMP signaling modulator 1): enables, IDA PMID:15381701
- Eva1c (eva-1 homolog C): enables, IBA; IEA; ISO
- Impg1 (interphotoreceptor matrix proteoglycan 1): enables, ISS
- Rspo2 (R-spondin 2): enables, IDA PMID:16543246; IDA PMID:18256198
- Adamts15 (ADAM metallopeptidase with thrombospondin type 1 motif 15): enables, IDA PMID:24220035
- Nav2 (neuron navigator 2): enables, IDA PMID:18757743
- Adamts5 (ADAM metallopeptidase with thrombospondin type 1 motif 5): enables, IDA PMID:24220035
- Tnxb (tenascin XB): enables, IDA PMID:7512972
- Tmem184a (transmembrane protein 184a): enables, ISS
- Rtn4r (reticulon 4 receptor): enables, IDA PMID:22406547; IBA
- Ptprs (protein tyrosine phosphatase receptor type S): enables, IDA PMID:22406547
- Thbs3 (thrombospondin 3): enables, IEA; ISO PMID:8288588
- Nell1 (NEL-like 1): enables, IBA; ISO
- Thbs1 (thrombospondin 1): enables, ISO; ISO PMID:8288588
- Itgam (integrin alpha M): enables, IDA PMID:8043862
- Impg2 (interphotoreceptor matrix proteoglycan 2): enables, IDA PMID:15044457; IBA
- Smoc2 (SPARC related modular calcium binding 2): enables, IDA PMID:18757743; IBA
- Rpl22 (ribosomal protein L22): enables, IDA PMID:8135813
- Ndnf (neuron-derived neurotrophic factor): enables, IDA PMID:18757743; IBA
- Chrd (chordin): enables, IDA PMID:15381701
- Rspo3 (R-spondin 3): enables, IDA PMID:16543246; IEA
- Cfhr4 (complement factor H-related 4): enables, IDA (occurs in extracellular region) PMID:17028856; ISO
- Mstn (myostatin): enables, IDA PMID:19644449; IDA PMID:28257634
- Ccn2 (cellular communication network factor 2): enables, IDA PMID:9184077; IBA
- Grem2 (gremlin 2, DAN family BMP antagonist): enables, IDA PMID:23850456
- H1f1 (H1.1 linker histone, cluster member): enables, IDA (occurs in cell surface) PMID:9664069
- Cfh (complement component factor h): enables, IDA PMID:16023208; IDA (occurs in extracellular region) PMID:17028856; IEA; ISO
- Pcolce2 (procollagen C-endopeptidase enhancer 2): enables, IEA; ISO PMID:12393877
- Col5a3 (collagen, type V, alpha 3): enables, IDA PMID:15908193
- Pcolce (procollagen C-endopeptidase enhancer protein): enables, IEA; ISO PMID:12393877
- Nell2 (NEL-like 2): enables, IBA; ISO
- Colq (collagen like tail subunit of asymmetric acetylcholinesterase): enables, IBA; ISO
- Ccdc80 (coiled-coil domain containing 80): enables, IDA PMID:18757743
- Vegfa (vascular endothelial growth factor A): enables, IDA PMID:17626017; IDA (occurs in islets of Langerhans) PMID:8614412; IEA; ISS; 1 more
- Bmp4 (bone morphogenetic protein 4): enables, IDA PMID:15381701
- Adgrg1 (adhesion G protein-coupled receptor G1): enables, IDA PMID:27068534; IBA; IEA; ISO
- Ecm2 (extracellular matrix protein 2, female organ and adipocyte specific): enables, IDA PMID:18757743; IBA
- Hbegf (heparin-binding EGF-like growth factor): enables, IDA PMID:1840698; IBA; IEA; ISO
- Mdk (midkine): enables, IDA PMID:10978312; ISS; IEA; ISO
- Bsph1 (binder of sperm protein homolog 1): enables, IDA PMID:22539676; IBA; IEA
- 2300002M23Rik (RIKEN cDNA 2300002M23 gene): enables, IDA PMID:18757743
- Fbln7 (fibulin 7): enables, IDA PMID:29730503
- Gpnmb (glycoprotein (transmembrane) nmb): enables, IDA PMID:11114299; IEA; ISO
- Postn (periostin, osteoblast specific factor): enables, IDA PMID:7663166
- Pla2g2d (phospholipase A2, group IID): enables, IDA PMID:19564598
- Ptch1 (patched 1): enables, IDA PMID:10500113
- Zfp207 (zinc finger protein 207): enables, IDA PMID:9832628
- Lamc2 (laminin, gamma 2): enables, IDA PMID:11733994
- Crispld2 (cysteine-rich secretory protein LCCL domain containing 2): enables, IDA PMID:18757743
- Adamts1 (ADAM metallopeptidase with thrombospondin type 1 motif 1): enables, IDA PMID:8995297; IDA PMID:9593739
- Ptprc (protein tyrosine phosphatase receptor type C): enables, IDA PMID:8043862

Genes annotated directly: enables, ISO; IEA (10):
- Bmp7 (bone morphogenetic protein 7)
- Ccl2 (C-C motif chemokine ligand 2)
- Col23a1 (collagen, type XXIII, alpha 1)
- Col5a1 (collagen, type V, alpha 1)
- Ctsg (cathepsin G)
- Elane (elastase, neutrophil expressed)
- Ltf (lactotransferrin)
- Mpo (myeloperoxidase)
- Serpine2 (serine (or cysteine) peptidase inhibitor, clade E, member 2)
- Vtn (vitronectin)

Genes annotated directly: enables, ISO (28):
Hmgb1, Ccl5, Fgfbp3, Tgfbr3, Ang6, Mcptl, Col13a1, Pdcd5, Aoc1l3, Aoc1l2, Pla2g5, Serpinc1, Fgf7, Ang2, Defb15, Ang5, Lipc, Col11a1, Defb34, Fgf14, Cma2, Mcpt9, Adamtsl5, Ang3, Mmp7,
Fgf12, Aoc1l1, Ang4

Genes annotated directly: enables, IEA; ISO (14):
Comp, Fgf10, Reg4, Pcsk6, Liph, Sfrp1, Apoa5, Apob, Thbs4, Fgfrl1, Lipi, F2, Cxcl10, Selp

Genes annotated directly: enables, ISS; IEA; ISO (8):
Alk Apoe Col25a1 Efemp2 Fbn1 Fgf1 Furin Lpl

Genes annotated directly: enables, ISS; ISO (9):
Hdgf, Cxcl13, Fgfr1, Fgfr4, Clec3b, Ang, Prss57, Pf4, Aoc1

Genes annotated directly: enables, IBA (10):
Ccn1, Ccn3, Ccn4, Ccn5, Ccn6, Igfals, Lgr4, Slit1, Slit3, Smoc1

Genes annotated directly: enables, IEA (4):
Aplp1, Aplp2, App, Lrpap1

Complexes and other annotated entities (1):
- Osteoprotegerin complex: enables, IDA PMID:30254073

GO term: heparin binding
Binding to heparin, a member of a group of glycosaminoglycans found mainly as an intracellular component of mast cells and which consist predominantly of alternating alpha-(1->4)-linked D-galactose and N-acetyl-D-glucosamine-6-sulfate residues.
Identifier: GO:0008201
Parent terms: is a glycosaminoglycan binding; is a sulfur compound binding
